Disease: Refractory Chronic Myelogenous Leukemia, BCR-ABL1 Positive
Species: Homo sapiens
Database: DisGeNET, all sources
UMLS: C1370868
Class: Neoplastic Process

Score below 0.1, mostly text-mined (6):
ABL1 BCL6 BCR PRKAA1 PRKAA2 PRKAB1
